Organism: Macaca mulatta
Source: Gene Ontology annotations
Aspect: biological process
Evidence codes: IBA biological aspect of ancestor; IEA electronic annotation

Genes annotated directly (3):
- FOLR1 (folate receptor alpha): involved in, IEA
- NREP: involved in, IBA
- CSPG5 (chondroitin sulfate proteoglycan 5): involved in, IBA

Further genes annotated to more specific terms (1):
APOD

GO term: axon regeneration
The regrowth of axons following their loss or damage.
Identifier: GO:0031103
Parent terms: is a neuron projection regeneration; is a response to axon injury; is a axon development
Child terms with annotated genes: peripheral nervous system axon regeneration (1)
